Organism: Homo sapiens
Source: Harmonizome dataset Pathway Commons Protein-Protein Interactions
Set type: interacting protein
Association: protein-protein associations from low-throughput or high-throughput protein-protein interaction data
Measurement: association by data aggregation

Genes (628):
ABL1, ABR, ACAP2, ACOT11, ACTN4, ACTR1A, ADAM10, ADRM1, AGK, AHNAK, AIDA, AKT1S1, ALYREF, ANAPC10, ANKRD11, ANXA1, ANXA11, ANXA2, ANXA3, ANXA4, ANXA5, ANXA6, ANXA7, ANXA9, AP1G1,
AP1M2, AP2A1, AP2B1, AP3B1, AP3D1, ARAP1, ARCN1, ARF1, ARF4, ARFGAP1, ARHGAP35, ARHGAP8, ARHGEF10L, ARL1, ARL2, ARL6IP1, ARL8A, ARL8B, ASAH1, ASF1A, ASH2L, ASPSCR1, ATG5, ATG7, ATM,
ATP6V0C, ATP6V0D1, ATP6V1A, ATP6V1B2, ATP6V1C1, ATP6V1C2, ATP6V1D, ATP6V1E1, ATP6V1G1, ATP6V1H, BACH1, BAZ1A, BAZ1B, BCAP29, BCAP31, BCAS2, BCCIP, BCL7C, BET1, BIN1, BLOC1S5, BLOC1S6, C1orf35, CAB39, CACYBP,
CAD, CADPS2, CALR, CAMSAP3, CANX, CASK, CCDC50, CCDC59, CCND1, CDC23, CDC42, CDC42BPB, CDC5L, CDIPT, CDK1, CDK2, CDK4, CDK5, CELF2, CENPV, CEP55, CFL1, CHAF1A, CHD3, CHD4,
CHMP1A, CHMP1B, CHMP2A, CHMP5, CHP1, CISD2, CKAP5, CLASP1, CLTA, CLTC, CNN2, CNOT12, CNPY3, COA5, COG3, COG4, COL1A1, COMMD3, COPB1, COPB2, COPE, COPG1, COPZ1, COX5B, CPNE1,
CPNE3, CPSF6, CREB3, CSE1L, CSNK1A1, CSNK2A2, CTNNB1, CTNND1, CTPS1, CUL2, DAZAP1, DCTN2, DCTN3, DES, DGKK, DGKQ, DIAPH1, DIDO1, DNAJA2, DNAJC9, DNM2, DNMBP, DOCK1, DOCK5, DOCK6,
DST, DUSP3, DYNC1H1, DYNC1I2, DYNC1LI2, DYNLL2, ECSIT, EHD1, EHD4, EIF2B1, EIF2B2, EIF2B3, EIF2B4, EIF2B5, EIF2D, ELMO3, EPB41L2, EPHA2, EPS8, EPS8L2, EPS8L3, ERGIC1, ERGIC3, ERLIN1, ERLIN2,
ESS2, EXOC1, EXOC2, EXOC3, EXOC4, EXOC5, EXOC6, EXOC7, EXOC8, FGD4, FIP1L1, FIS1, FLNB, FLOT1, FLYWCH1, FNBP1L, FRMPD3, GAA, GATAD2A, GBF1, GCN1, GDI2, GFAP, GIGYF2, GIPC1,
GLI3, GLYR1, GNA11, GNAI1, GNAI2, GNAI3, GNAS, GNB1, GNL3L, GOLIM4, GOLPH3, GOPC, GOSR1, GOSR2, GPRC5A, GRB2, GRIPAP1, GSK3B, GSTP1, GTSE1, H1-3, HCFC1, HEY1, HGS, HIKESHI,
HLA-C, HMGB1, HMMR, HNRNPA1, HOOK1, HOXA9, HOXB9, HOXC8, HOXC9, HSP90AA1, HSPA1B, HTT, IER3IP1, ILKAP, IPCEF1, IPO5, IQGAP1, IQGAP2, IQGAP3, IST1, JAK1, KIF1A, KIF20B, KIF2A, KIF4A,
KIF5B, KIFC1, KLC1, KLC2, KLC4, KLF16, LAMP1, LDHB, LENG1, LGMN, LGR5, LIN7C, LMO7, LRCH4, LRP10, LSM14A, LSM2, MAD2L1, MAP2K3, MAP2K4, MAP7D2, MAPK1, MAPK14, MAPK3, MAPK7,
MAPK8, MAPK8IP3, MAPKAPK3, MAPRE1, MARCKS, MARK2, MAZ, MCM2, MED30, MED8, MKI67, MOSPD2, MSANTD4, MSX1, MTOR, MVP, MYH10, MYH9, MYL12A, MYL6, MYO7B, MYOF, MZT2B, NACA, NAPG,
NCAPG, NCOR1, NEFM, NIBAN2, NRAS, NRBP1, NRF1, NSF, NSMCE3, NUDC, NUP155, NUP50, OSBP, OSBPL10, PDCD4, PDCD6, PDCD6IP, PDCD7, PDS5A, PDS5B, PGAM5, PHB1, PHB2, PIK3C2B, PIK3R1,
PIN1, PITPNA, PITPNB, PKN2, PLA2G4A, PLA2G4B, PLEC, PLEK2, PLEKHA2, PLEKHA5, PLEKHA7, PLEKHF2, PLEKHG3, PLEKHH1, PLIN3, PLS1, PLS3, POLR2A, PPIL1, PPM1A, PPP1CA, PPP1CB, PPP1R7, PPP1R9B, PPP2CA,
PPP4R3A, PPP5C, PRAF2, PRC1, PRKAB1, PRKAG1, PRKAR2A, PRKCD, PRKDC, PRMT1, PRPF19, PRPF31, PSEN1, PTBP3, PTK2, PTP4A1, PTPN1, RAB10, RAB11B, RAB13, RAB14, RAB17, RAB18, RAB19, RAB1A,
RAB21, RAB2A, RAB33B, RAB35, RAB3GAP1, RAB43, RAB5A, RAB5B, RAB5C, RAB6A, RAB7A, RAB8A, RAB8B, RAB9A, RABAC1, RABEP1, RABL3, RABL6, RAC1, RAC3, RACGAP1, RACK1, RAE1, RALA, RALB,
RAN, RANBP1, RANBP17, RANGAP1, RAP1A, RAP1GDS1, RAP2B, RAPGEF4, RASL11A, RBFOX2, RBM39, RBX1, RCBTB1, RER1, RHEB, RHOA, RHOT1, RHOT2, RIF1, RIMS1, RINT1, RMND1, RNPC3, RPL11, RPL30,
RPL35A, RPL38, RPRD1A, RPS10, RPS11, RPS14, RPS19BP1, RPS27, RPS28, RPS4X, RPS6KA5, RPS7, RRAS2, RSF1, RSU1, RTN3, SACK1D, SACM1L, SAR1A, SCAMP1, SCAMP2, SCAMP3, SCARB2, SCFD1, SCFD2,
SCP2, SDF4, SEC16A, SEC22B, SEC23A, SEC24B, SEC31A, SEC61A1, SEC61B, SEL1L, SEPTIN10, SEPTIN11, SEPTIN14, SEPTIN2, SEPTIN7, SEPTIN8, SEPTIN9, SERPINE1, SF3B5, SFT2D3, SGK3, SHB, SIGMAR1, SKA3, SKP1,
SLC25A33, SLC30A9, SMAD2, SMAD4, SMARCA5, SMARCB1, SMC1A, SMC2, SMC3, SMC4, SNAP23, SNAP29, SNF8, SNPH, SNRNP35, SNRPA, SNRPE, SNX1, SNX12, SNX13, SNX14, SNX2, SNX3, SNX4, SNX5,
SPECC1L, SPTBN1, SRI, SRP19, SSBP1, SSRP1, STAG1, STAM, STAMBPL1, STARD10, STARD5, STAT1, STAT3, STEAP3, STOML2, STX12, STX16, STX17, STX18, STX3, STX4, STX5, STXBP2, STXBP3, SWAP70,
SYK, SYNE2, SYNJ2BP, TAF15, TAGLN2, TAP1, TAP2, TARDBP, TBC1D4, TEC, TERF2, TF, TFCP2, TFRC, THOC2, TIA1, TIMM44, TJP1, TJP2, TLN1, TLN2, TM9SF1, TMED10, TMPO, TNFAIP8,
TNPO1, TNPO2, TNRC6C, TOM1, TOPBP1, TP53, TP53BP2, TPX2, TRAPPC3, TRAPPC4, TRIM24, TRIM28, TRIM33, TRIP11, TRRAP, TUBA1A, TUBA1C, TUBB, TXLNA, TXLNG, TXN, UBC, UCHL3, UHRF1, ULK3,
UNC93B1, UPF1, UPF2, URGCP, USE1, USH1C, USP8, USP9X, VAC14, VAMP3, VAMP7, VAMP8, VAPA, VAPB, VASP, VAT1, VAV2, VIPAS39, VPS16, VPS18, VPS25, VPS26A, VPS28, VPS29, VPS33A,
VPS33B, VPS35, VPS36, VPS37B, VPS4A, VPS4B, VPS51, VTA1, VTI1A, WASF2, WASHC2A, WASL, WDR41, WDR48, XPO1, XPO4, XPO5, XPO7, XPOT, YIPF1, YKT6, ZFPL1, ZFYVE1, ZMAT5, ZNF768,
ZW10, ZWILCH, ZWINT

Set: RAB23
RAB23, member RAS oncogene family. This gene encodes a small GTPase of the Ras superfamily. Rab proteins are involved in the regulation of diverse cellular functions associated with intracellular membrane trafficking, including autophagy and immune response to bacterial infection. The encoded protein may play a role in central nervous system development by antagonizing sonic hedgehog signaling. Disruption of this gene has been implicated in Carpenter syndrome as well as cancer. Alternative splicing results in multiple transcript variants. [provided by RefSeq, Jul 2013] (NCBI Entrez Gene Database, 51715)
Link: http://www.ncbi.nlm.nih.gov/gene/51715
